Gene set: Metronidazole
Species: Homo sapiens
Database: Harmonizome dataset HMDB Metabolites of Enzymes
Description: A member of the class of imidazoles substituted at C-1, -2 and -5 with 2-hydroxyethyl, nitro and methyl groups respectively. It has activity against anaerobic bacteria and protozoa, and has a radiosensitising effect on hypoxic tumour cells. It may be given by mouth in tablets, or as the benzoate in an oral suspension. The hydrochloride salt can be used in intravenous infusions. Metronidazole is a prodrug and is selective for anaerobic bacteria due to their ability to intracellularly reduce the nitro group of metronidazole to give nitroso-containing intermediates. These can covalently bind to DNA, disrupting its helical structure, inducing DNA strand breaks and inhibiting bacterial nucleic acid synthesis, ultimately resulting in bacterial cell death. (Chemical Entities of Biological Interest Ontology, CHEBI_6909)
Link: http://www.hmdb.ca/metabolites/HMDB15052
Set type: metabolite
Association: protein-metabolite associations by manual literature curation
Measurement: association by literature curation

Genes (3):
- CYP2C9 (cytochrome P450 family 2 subfamily C member 9)
- CYP3A4 (cytochrome P450 family 3 subfamily A member 4)
- CYP2C8 (cytochrome P450 family 2 subfamily C member 8)
